taste receptor activity
Macaca mulatta, Gene Ontology annotations

Combining with soluble compounds to initiate a change in cell activity. These receptors are responsible for the sense of taste.

Identifier: GO:0008527
Synonyms: gustatory receptor
Parent terms: is a transmembrane signaling receptor activity
Child terms with annotated genes: bitter taste receptor activity (24); sour taste receptor activity (1); sweet taste receptor activity (2)
Aspect: molecular function
Evidence codes: IBA biological aspect of ancestor; IEA electronic annotation

Genes annotated directly (5):
- FFAR4 (free fatty acid receptor 4): enables, IBA; IEA
- TAS1R1 (taste 1 receptor member 1): enables, IEA
- TAS1R2 (taste 1 receptor member 2): contributes to, IEA
- TAS1R3 (taste 1 receptor member 3): contributes to, IEA
- TAS2R14 (taste 2 receptor member 14): enables, IEA

Further genes annotated to more specific terms (24):
TAS2R9, TAS2R39, TAS2R16, LOC693777, LOC693643, TAS2R41, TAS2R1, LOC704388, TAS2R7, TAS2R46, TAS2R60, PKD2L1, TAS2R10, TAS2R5, LOC694161, TAS2R4, LOC693892, TAS2R3, TAS2R40, TAS2R42, TAS2R38, TAS2R8, TAS2R13, LOC693513
